# Irf7 (interferon regulatory factor 7) (part 1 of 2)

Organism: Mus musculus
Source: TFLink, small- and large-scale evidence

Targets (3883):
1110004F10Rik, 1700064H15Rik, 1810024B03Rik, 1810049J17Rik, 1810062G17Rik, 2010315B03Rik, 2410002F23Rik, 2700049A03Rik, 2810408A11Rik, 3110070M22Rik, 4930507D05Rik, 4930519P11Rik, 4930524J08Rik, 4930558K02Rik, 4931422A03Rik, 4933406P04Rik, 4933424G06Rik, 4933427D14Rik, 4933430I17Rik, 6430550D23Rik, 9130230L23Rik, 9430015G10Rik, 9530068E07Rik, A330017A19Rik, A630001G21Rik,
A730071L15Rik, A930002H24Rik, AA474408, Aak1, Aamdc, Aar2, Aarsd1, Aasdh, AB124611, Abcb10, Abcc5, Abcf1, Abcf2, Abcf3, Abcg2, Abhd11, Abhd16a, Abhd4, Abi1, Abi2, Abitram, Abl1, Abl2, Abr, Abraxas2,
Acaa1a, Acaa2, Acad10, Acad11, Acad12, Acad8, Acadsb, Acap3, Acat1, Acbd5, Acd, Acer3, Acin1, Aco2, Acot7, Acot8, Acox1, Acox3, Acp2, Acp3, Actg1, Actl6a, Actr1b, Actr2, Actr3,
Acvr1b, Acvr2a, Adam17, Adck2, Adcy7, Add1, Adgrg6, Adhfe1, Adipor2, Adk, Adnp, Adnp2, Ado, Adprm, Adprs, Adrb2, Adsl, Aebp2, Aff1, Afg1l, Afg2a, Afmid, Agbl3, Agbl5, Agfg1,
Agfg2, Agk, Agl, Ago2, Ago3, Agpat1, Agpat2, Agrn, Ahcyl1, Ahi1, Ahrr, Ahsa1, Aida, Aim2, Aimp1, Aip, Ak2, Ak6, Akap13, Akap9, Akr1a1, Akr7a5, Akt1, Akt1s1, Akt2,
Aldh16a1, Aldh1l1, Aldh2, Aldh3a2, Aldh3b1, Aldh4a1, Aldh7a1, Aldh9a1, Aldoa, Alg14, Alg2, Alg5, Alkbh3, Alkbh4, Alkbh5, Alpk1, Alyref, Alyref2, Ambra1, Amdhd2, Amigo2, Ampd2, Ampd3, Anapc10, Anapc11,
Anapc13, Anapc15, Anapc16, Anapc2, Anapc5, Anapc7, Angel2, Ankib1, Ankmy2, Ankra2, Ankrd13a, Ankrd13c, Ankrd16, Ankrd17, Ankrd24, Ankrd27, Ankrd37, Ankrd42, Ankrd54, Anln, Anp32a, Anp32b, Anp32e, Antxr2, Ap1ar,
Ap1g1, Ap1g2, Ap1m1, Ap1s1, Ap2a1, Ap2b1, Ap3b1, Ap3m1, Ap3m2, Ap3s1, Ap3s2, Ap4m1, Ap5b1, Ap5m1, Ap5s1, Ap5z1, Apbb3, Apc, Apex1, Apobec1, Appbp2, Aptx, Arf1, Arf4, Arfgap1,
Arfgap2, Arfgap3, Arfgef1, Arfip2, Arfrp1, Arhgap1, Arhgap11a, Arhgap21, Arhgdia, Arhgdib, Arhgef1, Arhgef11, Arhgef2, Arhgef7, Arid1a, Arid1b, Arid3a, Arid3b, Arid4a, Arih2, Ark2n, Arl1, Arl10, Arl14ep, Arl16,
Arl2, Arl2bp, Arl6, Arl6ip4, Arl6ip6, Arl8a, Armc6, Armc8, Armh3, Arpc1a, Arpc3, Arpc4, Arpc5, Arpc5l, Arpp19, Arrdc1, Arrdc3, Arsa, Asb3, Asb6, Ascc1, Ascc3, Asf1a, Ash1l, Ash2l,
Asl, Aspscr1, Asxl1, Asxl2, Atat1, Ate1, Atf1, Atf2, Atf6, Atf7, Atg10, Atg101, Atg12, Atg13, Atg14, Atg16l1, Atg2b, Atg3, Atg4a, Atg5, Atg9a, Atosb, Atp10a, Atp11b, Atp11c,
Atp13a1, Atp2c1, Atp5f1a, Atp5f1b, Atp5f1c, Atp5f1d, Atp5mc1, Atp5mc3, Atp5mg, Atp5mj, Atp5pd, Atp5pf, Atp5po, Atp6ap1, Atp6v0a1, Atp6v0a2, Atp6v0b, Atp6v0c, Atp6v1a, Atp6v1f, Atp6v1g2, Atp6v1h, Atp7a, Atp8b2, Atpsckmt,
Atraid, Atrip, Atrnl1, Atrx, Atxn2, Atxn2l, Atxn7l1, Atxn7l3, Atxn7l3b, AU040320, Aup1, Aurka, Aurkaip1, AW554918, AY074887, Azi2, Azin1, B230217C12Rik, B230307C23Rik, B3galnt2, B3galt4, B3galt6, B4galnt1, B4galt3, B930094E09Rik,
B9d2, Babam2, Bacc1, Bad, Bag1, Bag4, Bag6, Bak1, Banf1, Banp, Bap1, Bard1, Batf2, Batf3, Baz2a, Baz2b, Bbc3, Bbs10, BC049762, Bcat2, Bccip, Bckdha, Bckdk, Bcl2l1, Bcl2l11,
Bcl2l12, Bcl2l2, Bcl3, Bcl6, Bcl7b, Bclaf1, Bcs1l, Bdp1, Becn1, Bend6, Bet1l, Birc2, Blcap, Bloc1s1, Bloc1s3, Bltp3a, Blzf1, Bmp2k, Bms1, Bnip1, Bnip2, Bola1, Bola2, Bola3, Bop1,
Bora, Borcs6, Borcs7, Brap, Brca1, Brcc3, Brd2, Brd3, Brd4, Brd8, Brf2, Brip1, Brix1, Brk1, Brox, Brpf1, Brwd1, Bscl2, Bst2, Btbd1, Btbd19, Btbd2, Btbd8, Btbd9, Btk,
Bub3, Bud13, Bud23, Bud31, Bysl, Bzw1, Bzw2, C3, C730034F03Rik, C8g, Cab39, Cables2, Cabyr, Cactin, Cacybp, Cage1, Calm1, Calm2, Calm3, Calr, Camk2d, Caml, Camta2, Cand1, Cap1,
Capn1, Capn10, Capn5, Capn7, Capns1, Capza1, Capzb, Casd1, Casp8ap2, Cast, Cat, Catsper2, Catsperg1, Cav2, Cbarp, Cbfb, Cbln3, Cbx5, Cby1, Cc2d1b, Ccar1, Ccdc124, Ccdc127, Ccdc137, Ccdc148,
Ccdc15, Ccdc157, Ccdc17, Ccdc18, Ccdc28b, Ccdc43, Ccdc47, Ccdc50, Ccdc51, Ccdc59, Ccdc71, Ccdc73, Ccdc77, Ccdc9, Ccdc90b, Ccdc93, Ccdc97, Ccl25, Ccnb1, Ccne1, Ccng1, Ccnj, Ccnl1, Ccnl2, Ccnt1,
Cct3, Cct5, Cct8, Ccz1, Cd164, Cd1d1, Cd2bp2, Cd37, Cd40, Cd48, Cd68, Cd82, Cdc123, Cdc14b, Cdc16, Cdc27, Cdc37, Cdc40, Cdc42ep2, Cdc42ep4, Cdc45, Cdca3, Cdca7l, Cdin1, Cdip1,
Cdipt, Cdiptos, Cdk12, Cdk13, Cdk14, Cdk2, Cdk5, Cdk5rap2, Cdk5rap3, Cdk9, Cdkal1, Cdkl4, Cdkn2aip, Cdpf1, Cdr2, Cdt1, Cdyl2, Cebpg, Cebpz, Celf1, Cenpe, Cenpk, Cenpn, Cenpo, Cenpq,
Cenpt, Cep104, Cep19, Cep250, Cep295, Cep350, Cep41, Cep44, Cep55, Cep57, Cep57l1, Cep63, Cep76, Cep89, Cep95, Cept1, Cfap119, Cfap210, Cfap57, Cfap61, Cfap97, Cflar, Cfp, Cggbp1, Cgrrf1,
Chchd2, Chchd5, Chd8, Chek1, Chfr, Chkb, Chm, Chmp1a, Chmp3, Chmp6, Chmp7, Chordc1, Chp1, Chpf2, Chpt1, Chrac1, Chtop, Chuk, Churc1, Ciao1, Ciao2b, Ciao3, Ciapin1, Cic, Ciita,
Cilk1, Cip2a, Cipc, Cisd2, Ciz1, Ckap2l, Cks1b, Clasp1, Clasrp, Clcc1, Clcf1, Clcn6, Clcn7, Clhc1, Clic1, Clk2, Cln3, Cln8, Clptm1, Clptm1l, Cltc, Cmc2, Cmip, Cmpk1, Cmss1,
Cmtr1, Cnbd2, Cnbp, Cnep1r1, Cnih4, Cnksr3, Cnn2, Cnnm4, Cnot1, Cnot12, Cnot2, Cnot3, Cnot4, Cnot6, Cnot6l, Cnot7, Cnot8, Cnot9, Cnp, Cnppd1, Cnpy4, Cntd1, Cntrl, Cntrob, Coa5,
Coa6, Coasy, Cog2, Cog4, Cog7, Cog8, Commd1, Commd10, Commd1b, Commd2, Commd3, Commd6, Commd9, Comt, Comtd1, Copa, Cope, Cops3, Cops4, Cops5, Cops7a, Cops7b, Cops9, Copz1, Coq4,
Coq9, Coro1a, Cox10, Cox15, Cox16, Cox18, Cox20, Cox5b, Cox5b-ps, Cox6a1, Cox6c, Cox7c, Coxfa4, Cpeb2, Cpeb3, Cpne1, Cpne2, Cpped1, Cpsf2, Cpsf4, Cr1l, Cramp1, Crat, Crcp, Creb3,
Creb3l2, Crebl2, Crebzf, Creld1, Crem, Crk, Crlf2, Crnkl1, Crocc, Crtc1, Crtc2, Crygn, Cryl1, Cryz, Csde1, Cse1l, Csf3, Csnk1a1, Csnk1d, Csnk1g1, Csnk2a1, Csnk2b, Cspp1, Csrp1, Cstb,
Cstf1, Cstf3, Ctbs, Ctcf, Ctdnep1, Ctdp1, Ctdsp1, Ctdsp2, Ctdspl2, Ctnna1, Ctnnd1, Ctns, Ctr9, Ctsa, Ctsk, Ctsz, Cuedc2, Cul1, Cul2, Cul4a, Cul4b, Cutc, Cux1, Cwc15, Cwc22,
Cwc25, Cwc27, Cwf19l2, Cxcl1, Cxcl16, Cxcl2, Cyb561a3, Cyb561d1, Cyb5a, Cyb5b, Cyb5d1, Cyb5d2, Cyb5r3, Cyb5r4, Cybc1, Cycs, Cyp4f13, Cyp4v3, Cyren, Cyth2, Cyth3, Cytip, D2hgdh, D5Ertd579e, Dap,
Dap3, Dapk1, Dapk3, Dapp1, Daxx, Dazap1, Dbf4, Dbi, Dbil5, Dbnl, Dcaf10, Dcaf11, Dcaf17, Dcaf6, Dcaf8, Dcakd, Dclre1a, Dclre1c, Dcps, Dctn1, Dctn4, Dctn6, Dcun1d1, Dcun1d3, Dcun1d5,
Ddah2, Ddb1, Ddhd1, Ddias, Ddrgk1, Ddx1, Ddx18, Ddx19a, Ddx31, Ddx39a, Ddx39b, Ddx3x, Ddx42, Ddx47, Ddx49, Ddx54, Ddx56, Ddx6, Deaf1, Dedd, Dek, Dele1, Dennd10, Dennd1a, Dennd1c,
Dennd4b, Depdc5, Desi1, Dffb, Dgat2, Dgcr2, Dguok, Dhcr7, Dhdds, Dhps, Dhrs11, Dhrs7b, Dhx15, Dhx29, Dhx30, Dhx58, Dido1, Dipk2a, Dis3, Dis3l, Dlec1, Dlgap4, Dlgap5, Dmap1, Dnaaf1,
Dnaaf10, Dnaaf19, Dnai1, Dnai4, Dnai7, Dnaja1, Dnaja3, Dnajb12, Dnajb14, Dnajb2, Dnajb4, Dnajb5, Dnajb6, Dnajc10, Dnajc17, Dnajc24, Dnajc27, Dnajc3, Dnajc5, Dnajc7, Dnajc8, Dnase2a, Dnhd1, Dnm2, Dnmt1,
Dnpep, Dnttip2, Dock10, Dock2, Dock5, Dohh, Dpagt1, Dpcd, Dph3, Dph6, Dpm1, Dpm2, Dpp7, Dpp8, Dpy19l4, Dpy30, Dpysl2, Dram1, Dram2, Drap1, Drc8, Drg1, Dse, Dst, Dstyk,
Dtd2, Dtl, Dtx3l, Dtx4, Dus1l, Dus2, Dus4l, Dusp13, Dusp14, Dusp16, Dusp5, Dusp7, Dusp8, Dxo, Dync1i2, Dync1li2, Dync2h1, Dynll1, Dynlrb1, Dyrk1a, Dyrk2, Dyrk3, Dzank1, Dzip3, E030030I06Rik,
E130116L18Rik, E2f3, Eaf2, Ebag9, Ecd, Ech1, Echdc1, Echs1, Eci2, Edf1, Edn1, Edrf1, Eea1, Eed, Eef1a1, Eef1akmt2, Eef1b2, Eef1d, Eef1g, Eeig2, Efcab14, Efr3a, Eftud2, Egf, Egln2,
Ehd1, Ehmt2, Eif1, Eif1ad, Eif2a, Eif2ak1, Eif2ak3, Eif2b1, Eif2b4, Eif2d, Eif2s1, Eif2s3x, Eif3a, Eif3b, Eif3d, Eif3g, Eif3i, Eif3j1, Eif3m, Eif4a1, Eif4a2, Eif4a3, Eif4e, Eif4e2, Eif4enif1,
Eif4g1, Eif4g2, Eif4h, Eif5, Eif5a, Eif5b, Elf2, Elf4, Elk4, Elmod2, Elmod3, Eloc, Elovl1, Elp1, Elp2, Elp4, Elp5, Elp6, Emc1, Emc10, Emc6, Emc8, Emd, Eme1, Emg1,
Eml3, Emp3, Emsy, Endov, Enkur, Eno1, Enox2, Ensa, Entr1, Ep300, Ep400, Epc1, Epo, Eral1, Erap1, Erbin, Erc1, Ercc1, Ercc3, Ercc4, Ercc6l2, Erg28, Ergic3, Erh, Eri2,
Erlec1, Erlin1, Ero1a, Erp29, Erp44, Esrra, Ess2, Esyt1, Esyt2, Etf1, Etfa, Etfb, Ets1, Etv1, Etv6, Evi5, Ewsr1, Exd1, Exo1, Exoc1, Exoc3, Exoc5, Exoc8, Exosc10, Exosc2,
Exosc3, Exosc5, Exosc8, Ext1, Extl2, Ezr, F3, Faap20, Faap24, Faf1, Faf2, Fam114a1, Fam114a2, Fam131a, Fam162a, Fam168b, Fam174c, Fam20c, Fam222b, Fam227a, Fam227b, Fam234a, Fam3a, Fam43a, Fam53c,
Fam76b, Fam8a1, Fam98a, Fam98c, Fancc, Fancd2, Fanci, Fancl, Farsa, Farsb, Fastk, Fastkd3, Fbh1, Fbl, Fbxl12, Fbxl18, Fbxl3, Fbxl5, Fbxl6, Fbxl8, Fbxl9, Fbxo22, Fbxo30, Fbxo33, Fbxo36,
Fbxo45, Fbxo6, Fbxo7, Fbxo8, Fbxo9, Fbxw11, Fbxw2, Fbxw4, Fcf1, Fcgr2b, Fcho2, Fcrlb, Fdft1, Fdx2, Fdxacb1, Fdxr, Fem1a, Fen1, Ferry3, Fes, Fgfr1op2, Ficd, Fip1l1, Fis1, Fiz1,
Fkbp1a, Fkbp2, Fkbp3, Fkbp8, Flcn, Flii, Flot1, Flt3l, Fmc1, Fnbp4, Fndc3a, Fndc3b, Fnip1, Fntb, Fos, Foxd2, Foxj3, Foxk1, Foxk2, Foxn3, Foxp1, Foxp4, Foxred1, Fpgs, Fpgt,
Frat1, Frat2, Frg2f1, Frmd4a, Fscn1, Ftsj3, Fubp1, Fubp3, Fuca2, Furin, Fus, Fuz, Fv1, Fxr1, Fxyd5, Fyco1, Fzd7, G3bp1, G6pdx, Gaa, Gabarap, Gabarapl2, Gabpa, Gabpb1, Gabpb2,
Gak, Galc, Gale, Galk2, Galns, Galnt10, Gamt, Gan, Ganc, Gar1, Garin5a, Gars1, Gart, Gas2l1, Gatad2a, Gatad2b, Gatd1, Gatm, Gba2, Gbe1, Gbgt1, Gbp4, Gbp5, Gbp6, Gcc1,
Gdf9, Gdi1, Gdi2, Gdpgp1, Gem, Gemin2, Get3, Get4, Gfm2, Gfpt1, Gga3, Ggnbp1, Ggnbp2, Ggta1, Ghdc, Gin1, Ginm1, Gipc1, Glb1, Glb1l, Glg1, Glipr1, Glmn, Glmp, Glod4,
Glrx2, Glrx3, Glt8d1, Glud1, Glyr1, Gm10715, Gm10717, Gm10719, Gm10720, Gm10722, Gm10801, Gm10941, Gm11168, Gm11175, Gm16253, Gm20390, Gm20422, Gm20517, Gm20518, Gm20521, Gm21738, Gm21992, Gm27021, Gm28036, Gm28041,
Gm28047, Gm28051, Gm28539, Gm29427, Gm29609, Gm42878, Gm43302, Gm43552, Gm49486, Gm5113, Gm5468, Gm5475, Gm5617, Gm6899, Gm7008, Gm9776, Gm9958, Gmcl1, Gmds, Gmeb1, Gmeb2, Gmfg, Gmppa, Gmpr2, Gna13,
Gna15, Gnaq, Gnb1, Gnb1l, Gnb2, Gng12, Gng5, Gnpda2, Golga1, Golga2, Golga5, Golgb1, Golt1b, Gon7, Gorab, Gorasp2, Gosr2, Gpank1, Gpatch11, Gpatch2, Gpatch3, Gpbp1l1, Gpd2, Gphn, Gpi1,
Gpn1, Gpn2, Gpr108, Gpr137, Gpr176, Gpr19, Gpr85, Gps2, Gpsm3, Gpx4, Gramd1a, Grcc10, Grina, Gripap1, Grk2, Grk4, Grn, Grpel2, Grwd1, Gsk3b, Gspt1, Gsr, Gstcd, Gsto2, Gtf2a1,
Gtf2e1, Gtf2e2, Gtf2f1, Gtf2h1, Gtf2h2, Gtf3a, Gtf3c1, Gtf3c2, Gtf3c3, Gtf3c4, Gtf3c5, Gtf3c6, Gtpbp3, Gtpbp6, Gtpbp8, Gucd1, Gxylt1, Gyg1, Gys1, Gzf1, H1f0, H2-K1, H2-T10, H2-T22, H2-T23,
H2ac18, H2bc14, H2bc21, H2bc9, H3-3a, H3c2, H4c1, H4c14, Hacd3, Hacl1, Hadha, Hadhb, Hamp, Harbi1, Hars1, Hars2, Haus2, Haus3, Haus4, Haus8, Hbp1, Hcfc1, Hcfc1r1, Hcst, Hdac1,
Hdac4, Hdac5, Hdgf, Hdgfl2, Hdhd2, Hdlbp, Heatr5a, Heatr6, Hectd2, Hells, Helq, Hemk2, Hepacam2, Herc2, Hexa, Hexd, Hexim1, Hexim2, Hgf, Hic2, Hif1an, Higd2a, Hipk1, Hipk3, Hira,
Hirip3, Hjurp, Hk1, Hk2, Hlcs, Hmbox1, Hmg20a, Hmg20b, Hmgcl, Hmgcr, Hmgcs1, Hmgn2, Hnrnpa0, Hnrnpa1, Hnrnpab, Hnrnpc, Hnrnpd, Hnrnph1, Hnrnpk, Hnrnpu, Hnrnpul1, Homer1, Hook2, Hoxa4, Hoxb4,
Hp1bp3, Hps1, Hps5, Hs1bp3, Hs2st1, Hsd17b12, Hsdl2, Hsp90aa1, Hsp90ab1, Hspa1b, Hspa2, Hspa5, Hspa8, Hspa9, Hspb6, Hspbap1, Hspbp1, Hspd1, Htra2, Hus1, Hvcn1, Hyal2, Hyal3, Hycc1, Hycc2,
Hyou1, Iba57, Ice1, Ice2, Icmt, Idh3g, Idi1, Idua, Ier3ip1, Ifi207, Ifi47, Ifit1, Ifit1bl2, Ifit3b, Ifna1, Ifna4, Ifnar2, Ifnb1, Ifngr1, Ifnl3, Ifrd1, Ift140, Ift27, Ift38, Ift46,
Ift52, Ift56, Ift70a1, Ift70b, Igbp1, Ighmbp2, Igtp, Ikbkg, Ikzf5, Il10rb, Il12a, Il1rl2, Il23a, Il2rg, Il4i1, Ilf3, Ilk, Ilkap, Immt, Imp4, Impa1, Inca1, Incenp, Inip, Ino80,
Ino80b, Ino80d, Ino80e, Inpp4a, Inpp5a, Inpp5d, Inpp5e, Inpp5k, Insig1, Ints10, Ints13, Ints14, Ints2, Ints3, Ints6, Ints7, Ints9, Invs, Ipo13, Ipo4, Ipo5, Ipo9, Ippk, Iqcg, Iqch,
Irak3, Irak4, Irf3, Irf5, Irf7, Irf9, Irgm1, Irgm2, Irgq, Irs2, Isca1, Isoc2b, Isy1, Itfg1, Itfg2, Itga1, Itgal, Itgb1bp1, Itih1, Itpr3, Itprid2, Jade2, Jak1, Jak2, Jak3,
Jarid2, Jkamp, Jmjd6, Jmjd7, Josd1, Josd2, Jpt1, Jtb, Jun, Kansl1, Kansl2, Kat14, Kat5, Kat6a, Kat7, Katnal1, Katnb1, Katnip, Kazald1, Kbtbd2, Kbtbd4, Kcnab2, Kctd10, Kctd12, Kctd13,
Kctd18, Kctd20, Kdelr1, Kdg4, Kdm3a, Kdm4a, Kdm4c, Kdm4d, Kdm5a, Kdm5c, Kdm6a, Kdm7a, Kdm8, Khdc4, Khdrbs1, Khsrp, Kiaa0100, Kif11, Kif13a, Kif15, Kif1c, Kif20a, Kif2c, Kif4, Kif5b,
Kif9, Kin, Kiss1r, Klc1, Klc2, Klf13, Klf3, Klf7, Klhdc1, Klhdc10, Klhdc4, Klhdc8b, Klhdc9, Klhl11, Klhl2, Klhl28, Kmt2a, Kmt2d, Kmt2e, Kmt5a, Kmt5b, Kmt5c, Knl1, Kntc1, Kpna2,
Kpna4, Kpna6, Kpna7, Kpnb1, Kptn, Krcc1, Kri1, Krit1, Krr1, Kxd1, L3hypdh, Lair1, Lamtor1, Lamtor2, Lamtor3, Lancl2, Large1, Larp7, Lasp1, Lats1, Lats2, Lbhd1, Lcmt2, Lcorl, Lcp1,
Ldaf1, Ldha, Leng8, Leo1, Leprotl1, Letmd1, Lgals3bp, Lgi4, Lias, Lig1, Lig3, Llph, Lmbrd1, Lmf1, Lmf2, Lmna, Lnpep, Loxl3, Lpcat2, Lpcat3, Lpcat4, Lrba, Lrch3, Lrch4, Lrmda,
Lrp10, Lrp11, Lrp12, Lrpap1, Lrpprc, Lrr1, Lrrc14, Lrrc27, Lrrc28, Lrrc40, Lrrc41, Lrrc45, Lrrc46, Lrrc49, Lrrc57, Lrrc63, Lrrc75a, Lrrc8c, Lrrfip1, Lrrfip2, Lrriq3, Lrrk1, Lrsam1, Lsg1, Lsm1,
Lsm14a, Lsm2, Lsm3, Lsm8, Ltbr, LTO1, Ltv1, Luc7l, Luc7l3, Lxn, Ly96, Lyar, Lyrm1, Lyrm2, Lyrm4, Lyrm7, Lysmd1, Lzic, Lztr1, Macroh2a1, Mad1l1, Mad2l2, Maea, Maf1, Maff,
Mafg, Mageb3, Magohb, Maip1, Malsu1, Man1b1, Man2b2, Man2c1, Manf, Map1lc3b, Map1s, Map2k2, Map2k7, Map3k10, Map3k2, Map3k8, Map4k2, Map4k4, Mapda, Mapk14, Mapk1ip1, Mapk1ip1l, Mapk3, Mapk6, Mapk7,
Mapk8ip3, Mapkap1, Mapkapk3, Mapkapk5, Mapkbp1, Mapre1, Marchf7, Marf1, Mark2, Mark3, Mastl, Mat2a, Matr3, Mau2, Mbd5, Mblac1, Mboat7, Mbp, Mbtd1, Mccc1, Mcemp1, Mcfd2, Mcl1, Mcm3ap, Mcm7,
Mcm8, Mcoln1, Mcoln2, Mcrs1, Mcts1, Mcur1, Mdfic, Mdh1b, Mdh2, Mdm2, Mecr, Med1, Med11, Med12, Med13, Med13l, Med16, Med17, Med20, Med21, Med24, Med25, Med28, Med6, Med8,
Med9, Mef2a, Mef2c, Megf8, Meig1, Memo1, Mepce, Mesd, Metap1, Metap2, Mettl13, Mettl14, Mettl16, Mettl21a, Mettl23, Mettl25, Mettl28, Mettl4, Mettl5, Mettl6, Mettl8, Mettl9, Mex3b, Mex3c, Mex3d,
Mfap3, Mfn2, Mfsd11, Mgat1, Mgat2, Mgat4b, Mgrn1, Mia3, Mib1, Mical1, Mief1, Mien1, Mier1, Mif4gd, Miip, Mims1, Mindy1, Mindy3, Mink1, Mis12, Mis18bp1, Mitf, Mki67, Mkks, Mkln1,
Mlec, Mlh1, Mllt10, Mllt11, Mlst8, Mlxip, Mmab, Mmadhc, Mmgt2, Mms19, Mnmip1, Moap1, Mob1a, Mob1b, Mob3c, Mob4, Mocs3, Mogs, Mon1a, Mon1b, Morc2a, Morf4l1, Morf4l2, Morn1, Morn2,
Morn5, Mospd3, Mov10, Mpc1, Mpc2, Mpdu1, Mphosph8, Mpst, Mpv17, Mpv17l, Mpz, Mre11a, Mrfap1, Mrm2, Mrm3, Mroh8, Mrpl1, Mrpl11, Mrpl12, Mrpl14, Mrpl18, Mrpl19, Mrpl2, Mrpl21, Mrpl23,
Mrpl24, Mrpl27, Mrpl3, Mrpl30, Mrpl32, Mrpl33, Mrpl35, Mrpl4, Mrpl40, Mrpl45, Mrpl46, Mrpl47, Mrpl48, Mrpl49, Mrpl52, Mrpl53, Mrpl58, Mrps11, Mrps12, Mrps15, Mrps18a, Mrps21, Mrps23, Mrps27, Mrps5,
Mrps7, Mrrf, Mrtfa, Mrtfb, Mrto4, Msantd2, Msl1, Msr1, Msrb2, Msto1, Mt2, Mta2, Mtarc2, Mtch1, Mtch2, Mtdh, Mterf3, Mtf1, Mtf2, Mtg2, Mthfr, Mtif2, Mtm1, Mtmr2, Mtmr4,
Mtmr9, Mtnap1, Mtnd1, Mtrr, Mtx1, Mutyh, Mvd, Mvk, Mx2, Mxd4, Mxi1, Mybbp1a, Mycbp, Myd88, Mydgf, Myl12a, Myl4, Mynn, Myo1c, Myo1g, N4bp2l1, N4bp2l2, Naa12, Naa15, Naa35
